Organism: Homo sapiens
Source: Enrichr library Rare Diseases AutoRIF Gene Lists
Set type: genes associated with a disease
Resource: https://amp.pharm.mssm.edu/geneshot/

Genes (27):
BAP1, BRCA1, CDC73, CDK4, CDK6, CDKN2B, CUL2, FH, FHIT, FLCN, HP, MITF, MTOR, MYC, PBRM1, PRCC, PTEN, PTPRG, RNF139, SDHB, SDHC, SDHD, SLC49A4, SP1, TSC2,
VHL, WNT5A

Gene list: Familial renal cell carcinoma
